Organism: Homo sapiens
Source: miEAA, GO Annotations indirect mature

microRNAs (667):
hsa-let-7a-5p, hsa-let-7b-5p, hsa-let-7c-5p, hsa-let-7d-5p, hsa-let-7e-5p, hsa-let-7f-5p, hsa-let-7g-5p, hsa-let-7i-5p, hsa-miR-1-3p, hsa-miR-101-3p, hsa-miR-106a-5p, hsa-miR-106b-5p, hsa-miR-10b-3p, hsa-miR-1179, hsa-miR-1200, hsa-miR-1207-5p, hsa-miR-122-5p, hsa-miR-1224-5p, hsa-miR-1226-3p, hsa-miR-1227-3p, hsa-miR-1228-5p, hsa-miR-122b-5p, hsa-miR-1236-3p, hsa-miR-1237-3p, hsa-miR-1238-3p,
hsa-miR-124-3p, hsa-miR-1243, hsa-miR-1244, hsa-miR-1245a, hsa-miR-1247-3p, hsa-miR-1252-3p, hsa-miR-1253, hsa-miR-125b-5p, hsa-miR-1261, hsa-miR-1271-3p, hsa-miR-1277-5p, hsa-miR-128-3p, hsa-miR-1281, hsa-miR-1285-3p, hsa-miR-1285-5p, hsa-miR-1287-3p, hsa-miR-1289, hsa-miR-129-1-3p, hsa-miR-129-2-3p, hsa-miR-129-5p, hsa-miR-1295a, hsa-miR-1296-3p, hsa-miR-1298-5p, hsa-miR-1301-5p, hsa-miR-1303,
hsa-miR-1304-3p, hsa-miR-1306-5p, hsa-miR-132-3p, hsa-miR-1323, hsa-miR-1324, hsa-miR-133a-5p, hsa-miR-134-5p, hsa-miR-1343-3p, hsa-miR-135a-5p, hsa-miR-135b-5p, hsa-miR-137-3p, hsa-miR-140-3p, hsa-miR-141-5p, hsa-miR-142-3p, hsa-miR-142-5p, hsa-miR-1470, hsa-miR-148a-3p, hsa-miR-150-5p, hsa-miR-151a-5p, hsa-miR-151b, hsa-miR-153-5p, hsa-miR-155-3p, hsa-miR-155-5p, hsa-miR-1587, hsa-miR-15a-3p,
hsa-miR-15a-5p, hsa-miR-15b-5p, hsa-miR-16-5p, hsa-miR-17-5p, hsa-miR-1827, hsa-miR-186-3p, hsa-miR-186-5p, hsa-miR-18a-3p, hsa-miR-190a-3p, hsa-miR-1910-3p, hsa-miR-1915-5p, hsa-miR-192-3p, hsa-miR-192-5p, hsa-miR-193b-3p, hsa-miR-193b-5p, hsa-miR-195-5p, hsa-miR-197-3p, hsa-miR-1976, hsa-miR-19a-3p, hsa-miR-19a-5p, hsa-miR-19b-1-5p, hsa-miR-19b-2-5p, hsa-miR-200b-3p, hsa-miR-200c-3p, hsa-miR-203a-3p,
hsa-miR-204-5p, hsa-miR-2052, hsa-miR-20a-5p, hsa-miR-20b-3p, hsa-miR-20b-5p, hsa-miR-21-5p, hsa-miR-210-3p, hsa-miR-211-5p, hsa-miR-2110, hsa-miR-2113, hsa-miR-2114-5p, hsa-miR-212-3p, hsa-miR-214-3p, hsa-miR-214-5p, hsa-miR-215-5p, hsa-miR-216b-3p, hsa-miR-218-1-3p, hsa-miR-218-2-3p, hsa-miR-218-5p, hsa-miR-219b-3p, hsa-miR-222-3p, hsa-miR-223-3p, hsa-miR-224-3p, hsa-miR-224-5p, hsa-miR-2276-3p,
hsa-miR-2276-5p, hsa-miR-23a-3p, hsa-miR-23a-5p, hsa-miR-23b-3p, hsa-miR-23b-5p, hsa-miR-2467-3p, hsa-miR-2682-5p, hsa-miR-26b-5p, hsa-miR-27a-3p, hsa-miR-27b-3p, hsa-miR-2861, hsa-miR-298, hsa-miR-299-3p, hsa-miR-299-5p, hsa-miR-29a-3p, hsa-miR-29b-3p, hsa-miR-301a-5p, hsa-miR-301b-5p, hsa-miR-302a-3p, hsa-miR-302b-3p, hsa-miR-302c-3p, hsa-miR-302d-3p, hsa-miR-302e, hsa-miR-302f, hsa-miR-30a-5p,
hsa-miR-30b-5p, hsa-miR-30c-5p, hsa-miR-30d-5p, hsa-miR-30e-5p, hsa-miR-3116, hsa-miR-3117-5p, hsa-miR-3120-3p, hsa-miR-3121-3p, hsa-miR-3124-3p, hsa-miR-3125, hsa-miR-3129-3p, hsa-miR-3133, hsa-miR-3134, hsa-miR-3140-3p, hsa-miR-3144-5p, hsa-miR-3146, hsa-miR-3148, hsa-miR-3149, hsa-miR-3150b-3p, hsa-miR-3152-3p, hsa-miR-3158-5p, hsa-miR-3160-3p, hsa-miR-3163, hsa-miR-3166, hsa-miR-3170,
hsa-miR-3179, hsa-miR-3183, hsa-miR-3187-5p, hsa-miR-3190-3p, hsa-miR-3191-3p, hsa-miR-3194-3p, hsa-miR-3198, hsa-miR-32-5p, hsa-miR-3201, hsa-miR-329-3p, hsa-miR-330-3p, hsa-miR-331-3p, hsa-miR-335-5p, hsa-miR-337-3p, hsa-miR-338-5p, hsa-miR-33a-3p, hsa-miR-340-5p, hsa-miR-342-3p, hsa-miR-342-5p, hsa-miR-345-3p, hsa-miR-345-5p, hsa-miR-346, hsa-miR-34b-5p, hsa-miR-3609, hsa-miR-3613-3p,
hsa-miR-3616-5p, hsa-miR-362-3p, hsa-miR-3620-3p, hsa-miR-3620-5p, hsa-miR-363-5p, hsa-miR-3646, hsa-miR-3659, hsa-miR-3662, hsa-miR-3667-3p, hsa-miR-3670, hsa-miR-3677-5p, hsa-miR-3679-3p, hsa-miR-3685, hsa-miR-3688-3p, hsa-miR-3689d, hsa-miR-369-3p, hsa-miR-3690, hsa-miR-370-3p, hsa-miR-3714, hsa-miR-371a-5p, hsa-miR-371b-5p, hsa-miR-372-3p, hsa-miR-372-5p, hsa-miR-373-3p, hsa-miR-373-5p,
hsa-miR-375-3p, hsa-miR-376a-5p, hsa-miR-376c-3p, hsa-miR-377-5p, hsa-miR-378g, hsa-miR-3915, hsa-miR-3916, hsa-miR-3918, hsa-miR-3919, hsa-miR-3925-5p, hsa-miR-3926, hsa-miR-3927-3p, hsa-miR-3928-3p, hsa-miR-3929, hsa-miR-3935, hsa-miR-3941, hsa-miR-3942-3p, hsa-miR-3975, hsa-miR-411-5p, hsa-miR-424-5p, hsa-miR-4252, hsa-miR-4254, hsa-miR-4255, hsa-miR-4271, hsa-miR-4279,
hsa-miR-4280, hsa-miR-4286, hsa-miR-429, hsa-miR-4293, hsa-miR-4294, hsa-miR-4297, hsa-miR-4305, hsa-miR-4307, hsa-miR-4309, hsa-miR-4311, hsa-miR-4313, hsa-miR-4314, hsa-miR-4316, hsa-miR-432-3p, hsa-miR-4324, hsa-miR-4433a-3p, hsa-miR-4433b-5p, hsa-miR-4434, hsa-miR-4436b-3p, hsa-miR-4438, hsa-miR-4458, hsa-miR-4463, hsa-miR-4469, hsa-miR-4474-3p, hsa-miR-4478,
hsa-miR-4481, hsa-miR-4486, hsa-miR-4487, hsa-miR-4490, hsa-miR-4491, hsa-miR-4492, hsa-miR-4494, hsa-miR-4495, hsa-miR-4498, hsa-miR-449c-5p, hsa-miR-4500, hsa-miR-4503, hsa-miR-4505, hsa-miR-4512, hsa-miR-4514, hsa-miR-4516, hsa-miR-452-3p, hsa-miR-4530, hsa-miR-4531, hsa-miR-4534, hsa-miR-4537, hsa-miR-4539, hsa-miR-455-3p, hsa-miR-4632-5p, hsa-miR-4635,
hsa-miR-4637, hsa-miR-4642, hsa-miR-4646-3p, hsa-miR-4649-3p, hsa-miR-4651, hsa-miR-4652-5p, hsa-miR-4656, hsa-miR-4657, hsa-miR-4659a-3p, hsa-miR-4659b-3p, hsa-miR-4663, hsa-miR-4664-5p, hsa-miR-4667-3p, hsa-miR-4668-5p, hsa-miR-4675, hsa-miR-4684-5p, hsa-miR-4687-5p, hsa-miR-4689, hsa-miR-4690-5p, hsa-miR-4691-3p, hsa-miR-4691-5p, hsa-miR-4692, hsa-miR-4694-3p, hsa-miR-4698, hsa-miR-4708-3p,
hsa-miR-4708-5p, hsa-miR-4710, hsa-miR-4712-3p, hsa-miR-4716-3p, hsa-miR-4717-5p, hsa-miR-4722-3p, hsa-miR-4723-3p, hsa-miR-4723-5p, hsa-miR-4724-5p, hsa-miR-4725-3p, hsa-miR-4731-5p, hsa-miR-4735-5p, hsa-miR-4741, hsa-miR-4743-5p, hsa-miR-4745-5p, hsa-miR-4755-3p, hsa-miR-4756-3p, hsa-miR-4760-3p, hsa-miR-4760-5p, hsa-miR-4761-5p, hsa-miR-4762-5p, hsa-miR-4763-3p, hsa-miR-4766-5p, hsa-miR-4768-3p, hsa-miR-4768-5p,
hsa-miR-4772-3p, hsa-miR-4773, hsa-miR-4775, hsa-miR-4777-5p, hsa-miR-4779, hsa-miR-4784, hsa-miR-4786-5p, hsa-miR-4791, hsa-miR-4793-3p, hsa-miR-4795-5p, hsa-miR-4797-5p, hsa-miR-4799-5p, hsa-miR-4802-3p, hsa-miR-483-3p, hsa-miR-484, hsa-miR-485-5p, hsa-miR-486-5p, hsa-miR-491-5p, hsa-miR-497-5p, hsa-miR-498-5p, hsa-miR-5001-3p, hsa-miR-5001-5p, hsa-miR-5003-5p, hsa-miR-5004-3p, hsa-miR-5008-3p,
hsa-miR-5008-5p, hsa-miR-500a-3p, hsa-miR-5010-3p, hsa-miR-5011-5p, hsa-miR-5089-5p, hsa-miR-510-3p, hsa-miR-5100, hsa-miR-512-3p, hsa-miR-5186, hsa-miR-5189-5p, hsa-miR-518d-5p, hsa-miR-518e-5p, hsa-miR-518f-5p, hsa-miR-5190, hsa-miR-5193, hsa-miR-5197-5p, hsa-miR-519a-3p, hsa-miR-519a-5p, hsa-miR-519b-3p, hsa-miR-519b-5p, hsa-miR-519c-3p, hsa-miR-519c-5p, hsa-miR-519d-3p, hsa-miR-520a-3p, hsa-miR-520b-3p,
hsa-miR-520c-3p, hsa-miR-520c-5p, hsa-miR-520d-3p, hsa-miR-520e-3p, hsa-miR-520f-5p, hsa-miR-520g-3p, hsa-miR-520h, hsa-miR-522-3p, hsa-miR-522-5p, hsa-miR-523-5p, hsa-miR-526a-5p, hsa-miR-526b-3p, hsa-miR-539-5p, hsa-miR-544a, hsa-miR-544b, hsa-miR-545-3p, hsa-miR-545-5p, hsa-miR-548a-5p, hsa-miR-548ab, hsa-miR-548ad-5p, hsa-miR-548ae-5p, hsa-miR-548ah-5p, hsa-miR-548ak, hsa-miR-548am-5p, hsa-miR-548an,
hsa-miR-548ap-5p, hsa-miR-548aq-5p, hsa-miR-548ar-5p, hsa-miR-548as-5p, hsa-miR-548au-5p, hsa-miR-548ay-5p, hsa-miR-548az-5p, hsa-miR-548b-5p, hsa-miR-548bb-5p, hsa-miR-548c-3p, hsa-miR-548c-5p, hsa-miR-548d-5p, hsa-miR-548e-5p, hsa-miR-548h-5p, hsa-miR-548i, hsa-miR-548j-5p, hsa-miR-548n, hsa-miR-548o-3p, hsa-miR-548o-5p, hsa-miR-548s, hsa-miR-548t-5p, hsa-miR-548u, hsa-miR-548w, hsa-miR-548y, hsa-miR-550a-3-5p,
hsa-miR-550a-5p, hsa-miR-550b-2-5p, hsa-miR-554, hsa-miR-5579-5p, hsa-miR-558, hsa-miR-5581-5p, hsa-miR-5583-5p, hsa-miR-5584-5p, hsa-miR-5588-3p, hsa-miR-5589-5p, hsa-miR-559, hsa-miR-562, hsa-miR-564, hsa-miR-568, hsa-miR-5690, hsa-miR-5692a, hsa-miR-5692b, hsa-miR-5692c, hsa-miR-5693, hsa-miR-5694, hsa-miR-5697, hsa-miR-5698, hsa-miR-5703, hsa-miR-5704, hsa-miR-573,
hsa-miR-576-3p, hsa-miR-578, hsa-miR-5787, hsa-miR-580-3p, hsa-miR-583, hsa-miR-584-5p, hsa-miR-590-3p, hsa-miR-595, hsa-miR-603, hsa-miR-608, hsa-miR-6081, hsa-miR-6083, hsa-miR-6086, hsa-miR-6089, hsa-miR-612, hsa-miR-6124, hsa-miR-6126, hsa-miR-6132, hsa-miR-6134, hsa-miR-616-5p, hsa-miR-618, hsa-miR-619-5p, hsa-miR-621, hsa-miR-625-3p, hsa-miR-629-5p,
hsa-miR-634, hsa-miR-635, hsa-miR-636, hsa-miR-642a-5p, hsa-miR-648, hsa-miR-6499-3p, hsa-miR-6502-3p, hsa-miR-6502-5p, hsa-miR-6504-3p, hsa-miR-6506-5p, hsa-miR-6511a-5p, hsa-miR-6511b-5p, hsa-miR-6512-5p, hsa-miR-6514-3p, hsa-miR-6514-5p, hsa-miR-6515-3p, hsa-miR-6516-5p, hsa-miR-653-3p, hsa-miR-656-3p, hsa-miR-658, hsa-miR-659-3p, hsa-miR-660-3p, hsa-miR-661, hsa-miR-663a, hsa-miR-664a-3p,
hsa-miR-665, hsa-miR-668-3p, hsa-miR-670-3p, hsa-miR-6715b-3p, hsa-miR-6721-5p, hsa-miR-6727-3p, hsa-miR-6729-3p, hsa-miR-6734-3p, hsa-miR-6735-5p, hsa-miR-6737-3p, hsa-miR-6737-5p, hsa-miR-6742-3p, hsa-miR-6745, hsa-miR-6746-3p, hsa-miR-6746-5p, hsa-miR-6747-3p, hsa-miR-6747-5p, hsa-miR-6749-3p, hsa-miR-6752-3p, hsa-miR-6758-5p, hsa-miR-6759-3p, hsa-miR-676-5p, hsa-miR-6767-3p, hsa-miR-6769b-3p, hsa-miR-6771-3p,
hsa-miR-6771-5p, hsa-miR-6774-5p, hsa-miR-6778-3p, hsa-miR-6779-3p, hsa-miR-6780b-5p, hsa-miR-6783-3p, hsa-miR-6791-3p, hsa-miR-6792-3p, hsa-miR-6792-5p, hsa-miR-6794-5p, hsa-miR-6796-3p, hsa-miR-6799-5p, hsa-miR-6801-3p, hsa-miR-6808-5p, hsa-miR-6810-3p, hsa-miR-6810-5p, hsa-miR-6811-3p, hsa-miR-6811-5p, hsa-miR-6812-5p, hsa-miR-6814-5p, hsa-miR-6817-3p, hsa-miR-6819-5p, hsa-miR-6829-3p, hsa-miR-6829-5p, hsa-miR-6831-5p,
hsa-miR-6832-3p, hsa-miR-6832-5p, hsa-miR-6833-3p, hsa-miR-6833-5p, hsa-miR-6836-3p, hsa-miR-6836-5p, hsa-miR-6838-3p, hsa-miR-6838-5p, hsa-miR-6839-3p, hsa-miR-6840-3p, hsa-miR-6849-3p, hsa-miR-6851-5p, hsa-miR-6852-5p, hsa-miR-6854-5p, hsa-miR-6855-5p, hsa-miR-6856-5p, hsa-miR-6858-5p, hsa-miR-6859-5p, hsa-miR-6860, hsa-miR-6864-5p, hsa-miR-6868-3p, hsa-miR-6870-5p, hsa-miR-6873-3p, hsa-miR-6873-5p, hsa-miR-6875-3p,
hsa-miR-6879-5p, hsa-miR-6880-5p, hsa-miR-6882-5p, hsa-miR-6884-5p, hsa-miR-6889-3p, hsa-miR-6890-3p, hsa-miR-6890-5p, hsa-miR-6892-3p, hsa-miR-6893-5p, hsa-miR-6894-5p, hsa-miR-7108-5p, hsa-miR-7110-3p, hsa-miR-7111-5p, hsa-miR-7151-3p, hsa-miR-7154-3p, hsa-miR-7155-5p, hsa-miR-7157-3p, hsa-miR-7158-5p, hsa-miR-7160-5p, hsa-miR-7161-5p, hsa-miR-7515, hsa-miR-758-3p, hsa-miR-758-5p, hsa-miR-759, hsa-miR-760,
hsa-miR-762, hsa-miR-765, hsa-miR-766-3p, hsa-miR-766-5p, hsa-miR-7703, hsa-miR-7706, hsa-miR-7843-5p, hsa-miR-7846-3p, hsa-miR-7847-3p, hsa-miR-7850-5p, hsa-miR-7976, hsa-miR-7977, hsa-miR-8061, hsa-miR-8062, hsa-miR-8063, hsa-miR-8064, hsa-miR-8066, hsa-miR-8068, hsa-miR-8070, hsa-miR-8079, hsa-miR-8080, hsa-miR-8082, hsa-miR-8084, hsa-miR-8485, hsa-miR-873-5p,
hsa-miR-877-3p, hsa-miR-885-5p, hsa-miR-888-5p, hsa-miR-891a-3p, hsa-miR-891b, hsa-miR-9-3p, hsa-miR-922, hsa-miR-92a-3p, hsa-miR-93-3p, hsa-miR-93-5p, hsa-miR-939-3p, hsa-miR-940, hsa-miR-944, hsa-miR-9500, hsa-miR-96-3p, hsa-miR-96-5p, hsa-miR-98-5p

microRNA set: bicellular tight junction assembly (GO:0070830)
